Disease: neurodevelopmental disorder with seizures, spastic tetraparesis, and vision impairment
Species: Xenopus laevis
Database: Alliance of Genome Resources disease annotations
Description: An autosomal recessive intellectual developmental disorder characterized by severe intellectual disability, spastic tetraparesis, reduced vision, and epilepsy, associated with severe hydrocephalus, corpus callosum agenesis/hypoplasia, mild ventricular dilation, optic nerve hypoplasia, and white matter reduction that has material basis in homozygous or compound heterozygous mutation in the FSD1L gene on chromosome 9q31.
Identifier: DOID:0070818
Synonyms: NEDSTV
Parent terms: is a autosomal recessive intellectual developmental disorder; is a epilepsy; is a Vision Disorders; is a Developmental Disabilities
Evidence codes: IEA electronic annotation

Associated genes (2):
- fsd1l.L (fibronectin type III and SPRY domain containing 1-like L homeolog): implicated via orthology, IEA based on FSD1L (Hsa)
- fsd1l.S (fibronectin type III and SPRY domain containing 1-like S homeolog): implicated via orthology, IEA based on FSD1L (Hsa)
